Immune cell, Blood vessel
Homo sapiens, CellMarker 2.0

Cell Ontology: CL:0000738
Papers: Single-cell transcriptional profiling of human thymic stroma uncovers novel cellular heterogeneity in the thymic medulla. Nature communications 2021 (PMID 33597545)
Tissue: Blood vessel
Condition: normal

Marker genes (3):
- CD7 (CD7 molecule): experiment (PMID 33597545)
- CD3D (CD3 delta subunit of T-cell receptor complex): experiment (PMID 33597545)
- PTPRC (protein tyrosine phosphatase receptor type C): experiment (PMID 33597545)
